cAMP signaling pathway
Rattus norvegicus, miEAA, KEGG mature

microRNAs (33):
rno-let-7a-5p, rno-let-7d-5p, rno-miR-1-3p, rno-miR-101a-3p, rno-miR-10b-5p, rno-miR-124-3p, rno-miR-132-3p, rno-miR-133a-3p, rno-miR-133a-5p, rno-miR-134-5p, rno-miR-139-5p, rno-miR-141-3p, rno-miR-145-5p, rno-miR-146a-5p, rno-miR-150-5p, rno-miR-151-5p, rno-miR-181a-5p, rno-miR-181d-3p, rno-miR-206-3p, rno-miR-21-3p, rno-miR-21-5p, rno-miR-27a-3p, rno-miR-290, rno-miR-29a-3p, rno-miR-30c-1-3p,
rno-miR-30c-5p, rno-miR-30e-5p, rno-miR-342-3p, rno-miR-350, rno-miR-376b-5p, rno-miR-384-5p, rno-miR-433-3p, rno-miR-9a-5p
